Disease: developmental and epileptic encephalopathy 109
Species: Homo sapiens
Database: GenCC gene-disease validity submissions
Identifier: MONDO:0859325

Genes (1):
- FZR1 (fizzy and cell division cycle 20 related 1): moderate (autosomal dominant, Ambry Genetics); strong (autosomal dominant, Labcorp Genetics (formerly Invitae)) PMID:31318984 PMID:34788397; strong (autosomal dominant, PanelApp Australia) PMID:34788397; strong (autosomal dominant, G2P) PMID:31318984 PMID:34788397
